Gene set: Dysgerminoma
Species: Homo sapiens
Database: Harmonizome dataset DISEASES Text-mining Gene-Disease Association Evidence Scores 2025
Description: A germ cell cancer that derives_from cells that give rise to egg cells. (Human Disease Ontology, DOID_4441)
Set type: disease
Association: gene-disease associations from automated text-mining of biomedical literature
Measurement: association by text-mining

Genes (126):
- AFP (alpha fetoprotein)
- TSPY1 (testis specific protein Y-linked 1)
- SALL4 (spalt like transcription factor 4)
- SRY (sex determining region Y)
- ALPP (alkaline phosphatase, placental)
- KIT (KIT proto-oncogene, receptor tyrosine kinase)
- POU5F1 (POU class 5 homeobox 1)
- FOXL2 (forkhead box L2)
- DMRT1 (doublesex and mab-3 related transcription factor 1)
- AMH (anti-Mullerian hormone)
- WT1 (WT1 transcription factor)
- TNFRSF8 (TNF receptor superfamily member 8)
- CALB2 (calbindin 2)
- GPC3 (glypican 3)
- NR0B1 (nuclear receptor subfamily 0 group B member 1)
- KITLG (KIT ligand)
- DHH (desert hedgehog signaling molecule)
- RNF139 (ring finger protein 139)
- NR5A1 (nuclear receptor subfamily 5 group A member 1)
- SOX9 (SRY-box transcription factor 9)
- PTHLH (parathyroid hormone like hormone)
- CEACAM5 (CEA cell adhesion molecule 5)
- NANOG (Nanog homeobox)
- PDPN (podoplanin)
- TFAP2C (transcription factor AP-2 gamma)
- KRT7 (keratin 7)
- WNT4 (Wnt family member 4)
- ENO2 (enolase 2)
- CD99 (CD99 molecule (Xg blood group))
- SOX2 (SRY-box transcription factor 2)
- ZFY (zinc finger protein Y-linked)
- BRCA1 (BRCA1 DNA repair associated)
- CD99L2 (CD99 molecule like 2)
- TP53 (tumor protein p53)
- MAP3K1 (mitogen-activated protein kinase kinase kinase 1)
- GNRH1 (gonadotropin releasing hormone 1)
- NANOS3 (nanos C2HC-type zinc finger 3)
- BRCA2 (BRCA2 DNA repair associated)
- DICER1 (dicer 1, ribonuclease III)
- PRL (prolactin)
- PRDM14 (PR/SET domain 14)
- LIN28A (lin-28 RNA binding posttranscriptional regulator A)
- CTNNB1 (catenin beta 1)
- YBX2 (Y-box binding protein 2)
- KRAS (KRas proto-oncogene, GTPase)
- SYP (synaptophysin)
- PTH (parathyroid hormone)
- MME (membrane metalloendopeptidase)
- LEFTY1 (left-right determination factor 1)
- INSM1 (INSM transcriptional repressor 1)
- ARID1A (AT-rich interaction domain 1A)
- PAX8 (paired box 8)
- NTRK1 (neurotrophic receptor tyrosine kinase 1)
- TSPYL1 (TSPY like 1)
- NUTM1 (NUT midline carcinoma family member 1)
- TCF4 (transcription factor 4)
- GATA4 (GATA binding protein 4)
- SRD5A2 (steroid 5 alpha-reductase 2)
- SPRY4 (sprouty RTK signaling antagonist 4)
- KRT20 (keratin 20)
- CYP19A1 (cytochrome P450 family 19 subfamily A member 1)
- DYNC1I2 (dynein cytoplasmic 1 intermediate chain 2)
- DAZ4 (deleted in azoospermia 4)
- PTEN (phosphatase and tensin homolog)
- SMARCA4 (SWI/SNF related BAF chromatin remodeling complex subunit ATPase 4)
- AR (androgen receptor)
- CYP27B1 (cytochrome P450 family 27 subfamily B member 1)
- DAZ1 (deleted in azoospermia 1)
- DPPA3 (developmental pluripotency associated 3)
- ATF7IP (activating transcription factor 7 interacting protein)
- INSL3 (insulin like 3)
- CD34 (CD34 molecule)
- CBX2 (chromobox 2)
- ESR1 (estrogen receptor 1)
- PGR (progesterone receptor)
- PIK3CA (phosphatidylinositol-4,5-bisphosphate 3-kinase catalytic subunit alpha)
- LEFTY2 (left-right determination factor 2)
- PTPRC (protein tyrosine phosphatase receptor type C)
- CD274 (CD274 molecule)
- BAK1 (BCL2 antagonist/killer 1)
- MYC (MYC proto-oncogene, bHLH transcription factor)
- PLBD1 (phospholipase B domain containing 1)
- NRAS (NRAS proto-oncogene, GTPase)
- GATA6 (GATA binding protein 6)
- NCAM1 (neural cell adhesion molecule 1)
- CSH1 (chorionic somatomammotropin hormone 1)
- POMC (proopiomelanocortin)
- PAGE1 (PAGE family member 1)
- CSH2 (chorionic somatomammotropin hormone 2)
- UTF1 (undifferentiated embryonic cell transcription factor 1)
- TATDN1 (TatD DNase domain containing 1)
- CDX2 (caudal type homeobox 2)
- CDH1 (cadherin 1)
- ZNF708 (zinc finger protein 708)
- TCL1A (TCL1 family AKT coactivator A)
- RSPO1 (R-spondin 1)
- DAZL (deleted in azoospermia like)
- CYP17A1 (cytochrome P450 family 17 subfamily A member 1)
- LNPEP (leucyl and cystinyl aminopeptidase)
- DDX3Y (DEAD-box helicase 3 Y-linked)
- DAZ2 (deleted in azoospermia 2)
- AKT1 (AKT serine/threonine kinase 1)
- SSX2 (SSX family member 2)
- SSX2B (SSX family member 2B)
- GFAP (glial fibrillary acidic protein)
- ZFPM2 (zinc finger protein, FOG family member 2)
- TCL1B (TCL1 family AKT coactivator B)
- BRAF (B-Raf proto-oncogene, serine/threonine kinase)
- HSD17B3 (hydroxysteroid 17-beta dehydrogenase 3)
- GDF9 (growth differentiation factor 9)
- PROP1 (PROP paired-like homeobox 1)
- POM121 (POM121 transmembrane nucleoporin)
- ERBB2 (erb-b2 receptor tyrosine kinase 2)
- ADAP1 (ArfGAP with dual PH domains 1)
- DMRT2 (doublesex and mab-3 related transcription factor 2)
- PROM1 (prominin 1)
- MTOR (mechanistic target of rapamycin kinase)
- NF1 (neurofibromin 1)
- ABO (ABO, alpha 1-3-N-acetylgalactosaminyltransferase and alpha 1-3-galactosyltransferase)
- PRDM1 (PR/SET domain 1)
- UCHL1 (ubiquitin C-terminal hydrolase L1)
- TGFB1 (transforming growth factor beta 1)
- FIGLA (folliculogenesis specific bHLH transcription factor)
- DEFB129 (defensin beta 129)
- EPCAM (epithelial cell adhesion molecule)
- TUBGCP2 (tubulin gamma complex component 2)
